combined oxidative phosphorylation deficiency 23
Rattus norvegicus, Rat Genome Database disease ontology annotations

A combined oxidative phosphorylation deficiency characterized by early childhood onset of hypertrophic cardiomyopathy and/or neurologic symptoms, including hypotonia and delayed psychomotor development that has material basis in homozygous or compound heterozygous mutation in the GTPBP3 gene on chromosome 19p13.11.

Identifier: DOID:0111500
Synonyms: COMBINED OXIDATIVE PHOSPHORYLATION DEFECT TYPE 23; COXPD23; GTPBP3-related condition; GTPBP3-RELATED DISORDERS
Parent terms: is a autosomal recessive disease; is a combined oxidative phosphorylation deficiency
Evidence codes: ISO sequence orthology

Genes annotated directly (1):
- Gtpbp3 (GTP binding protein 3): ISO from OMIM; ISO from ClinVar PMID:17576681
